Organism: Caenorhabditis elegans
Source: WormEnrichr library GO Molecular Function 2018
Set type: genes annotated to a Gene Ontology molecular function

Genes (23):
cyn-1, cyn-10, cyn-11, cyn-12, cyn-13, cyn-15, cyn-16, cyn-2, cyn-3, cyn-4, cyn-5, cyn-6, cyn-7, cyn-8, cyn-9, fkb-1, fkb-2, fkb-6, fkb-8, pinn-1, T22F3.12, Y17G9B.4, Y71H2AM.20

Gene list: peptidyl-prolyl cis-trans isomerase activity (GO:0003755)
